Organism: Mus musculus
Source: miEAA, miRPathDB GO Biological process mature

microRNAs (1):
mmu-miR-27a-5p

microRNA set: type B pancreatic cell proliferation
